# PIAS4

Organism: Homo sapiens
Source: Harmonizome dataset Pathway Commons Protein-Protein Interactions
Set type: interacting protein
Association: protein-protein associations from low-throughput or high-throughput protein-protein interaction data
Measurement: association by data aggregation

protein inhibitor of activated STAT, 4.  (NCBI Entrez Gene Database, 51588)

Genes (101):
ACTN1 ALDOA AR BARD1 BRCA1 BTAF1 CALCOCO2 CEBPD CHD3 CLK1 COIL ELAVL1 ERBB4 ESRRA ETS1 FTH1 GADD45G GFI1 HDAC1 HDAC2 HERC2 HIF1A HNRNPUL1 HTT IKBKG
IL15RA IMMT IMPDH2 IRF3 IRF7 KNTC1 KPNB1 KRT18 LAMP2 LEF1 LRIF1 MAGEH1 MAP1LC3A MDC1 MECOM MEN1 MPRIP NEFL NR4A2 NRF1 OAZ1 OPTN PARP1 PDE4A PDE4D
PDE4DIP PHF11 PHGDH PIAS1 PIAS2 PLAG1 PRKCZ PRMT5 PRPF40A PTN RELA RIF1 SATB1 SERBP1 SERPINA5 SETDB1 SH3GL3 SIRT1 SKIL SMAD1 SMAD2 SMAD3 SMAD4 SMAD6 SMAD7
SNIP1 STAT1 SUMO1 SUMO2 SUMO3 TADA3 TCERG1 TCF4 TGM2 TICAM1 TP53 TP53BP1 TRAF7 TRIM27 TRIM32 UBC UBE2I UBE2K VHL VIM XRCC5 XRCC6 ZHX1 ZMIZ2 ZNF512B
ZW10

Link: http://www.ncbi.nlm.nih.gov/gene/51588
